Organism: Homo sapiens
Source: DSigDB
Evidence: approved drug, PubChem bioassay activity

Targets (24):
- NR1H4 (nuclear receptor subfamily 1 group H member 4)
- ESRRA (estrogen related receptor alpha): IC50 0.0036 uM; IC50 0.006 uM
- PPARG (peroxisome proliferator activated receptor gamma): Potency 39.8107 uM
- RORC (RAR related orphan receptor C): Potency 33.4915 uM
- ESR2 (estrogen receptor 2): EC50 1e-05 uM; IC50 1e-05 uM; EC50 3.01e-05 uM; EC50 3.98e-05 uM
- SHBG (sex hormone binding globulin): Kd 0.00148 uM; IC50 0.05 uM
- CYP19A1 (cytochrome P450 family 19 subfamily A member 1)
- STK33 (serine/threonine kinase 33)
- CYP2D6 (cytochrome P450 family 2 subfamily D member 6 (gene/pseudogene))
- AR (androgen receptor): IC50 0.0191 uM; Ratio Potency (uM) 0.0600704 uM; Potency 1.23 uM; Potency 1.3685 uM
- CYP3A4 (cytochrome P450 family 3 subfamily A member 4)
- GPER1 (G protein-coupled estrogen receptor 1): EC50 0.0003 uM; Ki 0.0057 uM
- TP53 (tumor protein p53): Potency 9.6885 uM; Ratio Potency (uM) 11.7379 uM; Potency 13.3332 uM; Potency 19.2919 uM
- ESRRB (estrogen related receptor beta): IC50 0.0032 uM; IC50 0.0087 uM
- CYP1A2 (cytochrome P450 family 1 subfamily A member 2)
- GPBAR1 (G protein-coupled bile acid receptor 1): EC50 38.4 uM
- TDP1 (tyrosyl-DNA phosphodiesterase 1): Potency 16.7889 uM; Potency 23.1093 uM
- CYP2C19 (cytochrome P450 family 2 subfamily C member 19)
- SLC6A4 (solute carrier family 6 member 4): IC50 10.755 uM
- CYP2C9 (cytochrome P450 family 2 subfamily C member 9)
- AOX1 (aldehyde oxidase 1): IC50 0.08 uM
- SLC6A3 (solute carrier family 6 member 3): IC50 14.911 uM
- ESR1 (estrogen receptor 1): EC50 4e-06 uM; ED50 4.56e-06 uM; EC50 7e-06 uM; EC50 1e-05 uM
- NR3C1 (nuclear receptor subfamily 3 group C member 1): Potency 2.1827 uM; Potency 4.2527 uM; Potency 7.0795 uM; IC50 41.422 uM

Compound: estradiol
